neuron projection
Caenorhabditis elegans, Gene Ontology annotations

A prolongation or process extending from a nerve cell, e.g. an axon or dendrite.

Identifier: GO:0043005
Synonyms: neuron process; neuron protrusion; neuronal cell projection
Parent terms: is a plasma membrane bounded cell projection
Child terms with annotated genes: axon (208); dendrite (146); neuron projection membrane (21); neuron projection terminus (17); neuron spine (2); dendritic tree (146); neuron projection cytoplasm (21)
Aspect: cellular component
Evidence codes: IBA biological aspect of ancestor; IDA direct assay; IEA electronic annotation; IMP mutant phenotype

Genes annotated directly (62):
- acr-2 (Acetylcholine receptor subunit beta-type acr-2): is active in, IBA | located in, IDA PMID:20962215; IEA
- apl-1 (Amyloid-beta-like protein): is active in, IBA | located in, IDA PMID:18706403
- bbs-1 (BBSome complex member BBS1): located in, IDA PMID:14520415
- bbs-2 (BBSome complex member bbs-2): is active in, IBA | located in, IDA PMID:14520415
- bbs-8 (Tetratricopeptide repeat protein 8): located in, IDA PMID:14520415
- bkip-1 (BK channel Interacting Protein): located in, IDA PMID:21148004
- cam-1 (Tyrosine-protein kinase receptor cam-1): located in, IDA PMID:15944127
- cha-1 (Choline O-acetyltransferase): is active in, IBA | located in, IDA PMID:11245684; IDA PMID:18041778
- cho-1 (High-affinity choline transporter 1): located in, IDA PMID:16763028; IDA PMID:17603106
- dbt-1 (Lipoamide acyltransferase component of branched-chain alpha-keto acid dehydrogenase complex, mitochondrial): located in, IDA PMID:26683372
- dli-1 (Dynein light intermediate chain): located in, IDA PMID:21307258
- eat-16 (RGS domain-containing protein;Regulator of G-protein signaling 7): is active in, IBA | located in, IDA PMID:10421631
- egl-10 (Regulator of G-protein signaling egl-10): is active in, IBA | located in, IDA PMID:8548815
- elpc-1 (Elongator complex protein 1): located in, IDA PMID:19593383
- flp-17 (FMRF-Like Peptide): located in, IDA (part of BAG) PMID:24240097
- fsn-1 (F-box/SPRY domain-containing protein 1): located in, IDA PMID:15208641
- gcy-28 (Receptor-type guanylate cyclase gcy-28): located in, IDA PMID:18817734
- glr-1 (Glutamate receptor 1): located in, IDA PMID:9753322
- hid-1 (Protein HID1): located in, IDA PMID:21115972
- irk-1 (Inward rectifier potassium channel irk-1): located in, IDA PMID:23152612
- kcnl-2 (Calmodulin-binding domain-containing protein): is active in, IBA | located in, IDA PMID:24040423
- kel-8 (BACK domain-containing protein;BTB domain-containing protein;Kelch-like protein 8): located in, IDA PMID:16394099
- lev-1 (Acetylcholine receptor subunit beta-type lev-1): is active in, IBA | located in, IDA PMID:16466809; IEA
- lgg-1 (Protein lgg-1): located in, IDA PMID:30880001
- lin-10 (Protein lin-10): located in, IDA PMID:10359617
- lite-1 (High-energy light unresponsive protein 1): located in, IDA PMID:18687026
- lnp-1 (Endoplasmic reticulum junction formation protein lunapark;Endoplasmic reticulum junction formation protein lunapark-1): located in, IDA PMID:18279315
- madd-2 (E3 ubiquitin-protein ligase TRIM9): is active in, IBA | located in, IDA PMID:20627077
- mec-18 (AMP-binding domain-containing protein): located in, IDA PMID:25575561
- mec-2 (Band 7 domain-containing protein;Mechanosensory protein 2): located in, IDA PMID:15530389; IEA
- mec-7 (Tubulin beta-1 chain): located in, IDA PMID:7983175; IDA PMID:8187641
- mig-2 (Ras-related C3 botulinum toxin substrate 1;Signal recognition particle protein): located in, IDA PMID:9298900
- nape-2 (N-acyl-phosphatidylethanolamine-hydrolyzing phospholipase D 2): is active in, IBA | located in, IDA PMID:25423491
- nlp-12 (Neuropeptide-Like Protein): located in, IDA PMID:18339709
- osm-10 (Major sperm protein): located in, IDA PMID:10066248
- osm-12 (BBSome complex member bbs-7): is active in, IBA | located in, IDA PMID:14520415
- osm-5 (Intraflagellar transport protein 88 homolog): located in, IDA PMID:14520415
- parg-1 (Poly(ADP-ribose) glycohydrolase 1;poly(ADP-ribose) glycohydrolase): located in, IDA PMID:17188026
- pat-3 (Integrin beta pat-3): located in, IDA PMID:7744961; IEA
- pkc-1 (Protein kinase C;Protein kinase C-like 1B): located in, IMP PMID:17128266
- pkc-2 (Protein kinase C;Protein kinase C-like 2): located in, IDA PMID:9045693
- ptl-1 (Microtubule-associated protein): located in, IDA PMID:8937984
- pyp-1 (Inorganic pyrophosphatase 1): located in, IDA PMID:17981157
- rab-3 (Ras-related protein Rab-3): located in, IDA PMID:23527112
- rhgf-1 (Guanine nucleotide exchange factor): located in, IDA PMID:25359212
- ric-3 (Resistance to inhibitors of cholinesterase protein 3): is active in, IBA | located in, IDA PMID:11867529
- rsbp-1 (Abi_C domain-containing protein): is active in, IBA | located in, IDA PMID:19923320
- snb-1 (Synaptobrevin-1): located in, IDA PMID:23527112
- snf-11 (Transporter): is active in, IBA | located in, IDA PMID:16641366
- stn-2 (PDZ domain-containing protein): located in, IDA PMID:18791240
- strd-1 (STE20-related kinase adapter protein strd-1): located in, IDA PMID:20023164
- sumv-1 (Protein sumv-1): located in, IDA PMID:24882710
- sup-1 (Protein SUP-1): located in, IDA (part of cholinergic neuron) PMID:23051648
- syd-2 (Liprin-alpha): located in, IDA PMID:23527112
- uev-1 (Ubiquitin-conjugating enzyme E2 ): located in, IDA PMID:21179194
- unc-116 (Kinesin heavy chain): located in, IDA PMID:24360545; IEA
- unc-17 (Vesicular acetylcholine transporter unc-17): located in, IDA PMID:11245684; IDA PMID:18041778
- unc-29 (Acetylcholine receptor subunit beta-type unc-29): is active in, IBA | located in, IDA PMID:16466809; IEA
- unc-33 (Amidohydrolase-related domain-containing protein;Protein unc-33): located in, IDA PMID:16236031
- unc-38 (Acetylcholine receptor subunit alpha-type unc-38): located in, IDA PMID:16466809
- unc-43 (Calcium/calmodulin-dependent protein kinase II association-domain domain-containing protein;Calcium/calmodulin-dependent protein kinase type II): located in, IDA PMID:16079277
- unc-51 (Serine/threonine-protein kinase unc-51): located in, IDA PMID:16887826; IDA PMID:7958904

Genes annotated directly: is active in, IBA (46):
- acr-3 (Acetylcholine receptor subunit beta-type acr-3)
- alfa-1 (ALS/FTD Associated gene homolog)
- bug-1 (EGF-like domain-containing protein)
- cpb-1 (Cytoplasmic polyadenylation element-binding protein 1)
- cpb-3 (Cytoplasmic polyadenylation element-binding protein 3)
- dlg-1 (Disks large homolog 1)
- egl-3 (Neuroendocrine convertase 2)
- F16C3.1 (G-protein coupled receptors family 1 profile domain-containing protein)
- F36D4.4 (G-protein coupled receptors family 1 profile domain-containing protein)
- F56F4.3 (Sodium-dependent dopamine transporter)
- gex-2 (Cytoplasmic FMR1-interacting protein homolog)
- H09F14.1 (G-protein coupled receptors family 1 profile domain-containing protein)
- inpp-1 (Inositol polyphosphate-related phosphatase domain-containing protein)
- kcnl-1 (Calmodulin-binding domain-containing protein)
- kcnl-3 (Small conductance calcium-activated potassium channel-like protein 3)
- kcnl-4 (Calmodulin-binding domain-containing protein)
- lgc-20 (Neurotransmitter-gated ion-channel ligand-binding domain-containing protein)
- mod-5 (Transporter)
- nape-1 (N-acyl-phosphatidylethanolamine-hydrolyzing phospholipase D 1)
- npr-1 (Neuropeptide receptor npr-1)
- npr-10 (G-protein coupled receptors family 1 profile domain-containing protein)
- npr-13 (G-protein coupled receptors family 1 profile domain-containing protein;G_PROTEIN_RECEP_F1_2 domain-containing protein)
- npr-16 (G-protein coupled receptors family 1 profile domain-containing protein)
- npr-17 (putative G-protein coupled receptor C06G4.5)
- npr-18 (Neuropeptide receptor 18)
- npr-2 (G-protein coupled receptors family 1 profile domain-containing protein)
- npr-23 (G-protein coupled receptors family 1 profile domain-containing protein)
- npr-24 (G-protein coupled receptors family 1 profile domain-containing protein)
- npr-26 (G-protein coupled receptors family 1 profile domain-containing protein)
- npr-28 (G-protein coupled receptors family 1 profile domain-containing protein)
- npr-5 (G-protein coupled receptors family 1 profile domain-containing protein)
- npr-6 (G-protein coupled receptors family 1 profile domain-containing protein)
- npr-7 (G-protein coupled receptors family 1 profile domain-containing protein)
- nrsn-1 (uncharacterized protein)
- ocrl-1 (Rho-GAP domain-containing protein)
- osm-3 (Osmotic avoidance abnormal protein 3)
- rig-5 (Ig-like domain-containing protein)
- snf-2 (Transporter)
- snf-3 (Sodium- and chloride-dependent betaine transporter)
- snf-5 (Sodium-dependent transporter snf-5)
- snf-7 (Transporter)
- snf-9 (Sodium-dependent nutrient amino acid transporter 1)
- stau-1 (DRBM domain-containing protein)
- ten-1 (EGF-like domain-containing protein;Teneurin-1;Tox-GHH domain-containing protein)
- ttn-1 (Ig-like domain-containing protein;Titin;Titin homolog)
- Y57G11C.22 (PRKCA-binding protein)

Genes annotated directly: located in, IEA (14):
- arl-8 (ADP-ribosylation factor-like protein 8B)
- ast-1 (Transcription factor ast-1)
- daf-11 (Receptor-type guanylate cyclase daf-11;guanylate cyclase)
- F09G8.5 (leucine-rich repeat domain-containing protein)
- F32B4.5 (KCTD8/12/16 H1 domain-containing protein)
- gcy-29 (Receptor-type guanylate cyclase gcy-29)
- gcy-8 (Receptor-type guanylate cyclase gcy-8)
- sto-1 (Band 7 domain-containing protein;Stomatin-1)
- sto-4 (Stomatin-4)
- sto-5 (Band 7 domain-containing protein)
- sto-6 (Band 7 domain-containing protein)
- syd-1 (Rho GTPase-activating protein syd-1)
- unc-1 (Band 7 domain-containing protein;Protein unc-1)
- unc-5 (Netrin receptor unc-5)

Further genes annotated to more specific terms (268):
seb-3, supr-1, cat-1, ddr-1, syg-1, gpa-3, maph-1.2, lov-1, mig-10, Y97E10AL.1, dsc-1, rig-6, tram-1, tsp-17, pct-1, che-12, dyn-1, lect-2, gar-3, tag-89, cccp-1, unc-10, snt-5, pcm-1, pag-3,
gopc-1, glo-4, dkf-1, pef-1, sad-1, gur-3, lgc-37, dyf-5, bam-2, wrk-1, fax-1, mks-6, unc-18, eat-20, Y51H7BR.7, bicd-1, ift-139, flp-14, srb-3, uev-3, rab-6.2, gpa-6, ttll-11, ser-7, sax-1,
nab-1, cyy-1, srtx-1, snt-4, dyf-3, let-92, tyra-3, lgc-36, dop-4, egl-9, unc-76, abi-1, octr-1, dop-2, lgc-46, gpa-5, srb-16, rae-1, shn-1, lin-46, cebp-1, tac-1, hot-5, selt-1.2, hot-4,
cpx-1, pat-6, ser-6, Y67A10A.7, rack-1, kpc-1, rund-1, unc-31, tns-1, snt-6, ptrn-1, vem-1, nlg-1, unc-6, pak-1, rab-10, ift-20, nsy-1, dgk-1, gar-2, vms-1, unc-101, cla-1, dyc-1, tax-6,
zyx-1, gcy-35, inpp-5K, pkd-2, odr-10, sec-8, bra-1, hot-3, rab-6.1, ebax-1, mksr-2, nsy-4, zig-6, mpz-1, arr-1, aak-2, vps-35, dat-1, sphk-1, unc-4, gar-1, klp-20, mapk-15, dop-1, casc-3,
dop-5, arp-11, rac-2, gcy-36, madd-4, hpo-30, srb-12, shw-1, unc-47, asna-1, dhc-1, gars-1, apd-3, unc-80, zig-11, cdka-1, dop-6, srb-5, tir-1, unc-7, cat-2, egl-21, jnk-1, dex-1, arl-13,
fbxl-1, sax-3, daf-2, kin-10, ajm-1, odr-3, elp-1, srb-13, dyf-6, fmi-1, zig-3, rpm-1, qui-1, plr-1, rig-3, zig-8, mau-2, C36B1.14, elt-1, dnc-1, unc-40, unc-64, moc-1, vab-1, unc-104,
slo-2, gcy-23, pin-2, hot-2, kin-3, acc-4, mec-12, aho-3, ser-3, cni-1, chdp-1, unc-69, pmk-3, gcy-18, kvs-4, shw-3, sol-1, snt-1, sru-38, casy-1, tiam-1, dma-1, C34F6.10, ida-1, sol-2,
akt-1, T27E4.1, klp-4, max-2, zig-1, hot-9, asic-1, arl-6, mps-1, dnj-14, F54F2.7, T14E8.2, mec-4, gcy-12, stim-1, trx-1, maph-1.3, maph-1.1, unc-79, lis-1, unc-13, ttx-3, snt-2, zig-10, dyf-19,
gpa-2, hot-8, pdk-1, dlk-1, erg-28, ddr-2, gpa-13, dyf-7, ani-1, klp-6, mec-6, egl-8, DH11.5, hum-7, tax-4, ccpp-1, cil-7, tub-1, glp-1, daf-18, mig-13, unc-119, ret-1, jkk-1, snt-3,
sel-10, rsks-1, efn-4, cdk-5, hmr-1, odr-4, bec-1, atg-13, lev-10, unc-16, hyl-1, egl-47, hen-1, egl-36, tdc-1, oig-1, ncam-1, cwp-5
